Organism: Homo sapiens
Source: MSigDB 2026.2.Hs, GO biological process

Members (72):
ACE ACE2 ADIPOQ AGT AGTR1 AGTR2 ANPEP ATP6AP2 BMP6 C1QTNF1 CMA1 CORIN CPA3 CRH CRHBP CRHR1 CRHR2 CRY1 CRY2 CTSG CTSZ CYBA CYP11B2 CYP19A1 DAB2
ECE1 ECRG4 EDN1 EDN2 EDN3 EDNRB ENPEP F2R F2RL1 GAL GALR1 GDF9 GHRL GJA1 GNAQ HSD11B2 INHA INHBA INHBB KCNK9 KISS1 KISS1R LEP MME MRGPRD
NKX3-1 NOS3 NPVF OPRK1 OR51E2 PCSK5 PDE1C PIEZO2 PRCP PREP RAB8B RASL10B REN RETN SERPINF2 SPP1 TAC1 TACR1 TACR2 TACR3 TSPO UCN

Set: GOBP_ENDOCRINE_PROCESS
endocrine process
Exact source: GO:0050886
